GO term: negative regulation of cell adhesion
Species: Candida albicans SC5314
Database: Gene Ontology annotations
Description: Any process that stops, prevents, or reduces the frequency, rate or extent of cell adhesion.
Identifier: GO:0007162
Synonyms: down regulation of cell adhesion; down-regulation of cell adhesion; downregulation of cell adhesion
Parent terms: is a regulation of cell adhesion; is a negative regulation of cellular process
Regulates: negatively regulates cell adhesion
Child terms with annotated genes: negative regulation of cell-substrate adhesion (1); negative regulation of cell-cell adhesion (7)
Aspect: biological process
Evidence codes: IMP mutant phenotype

Genes annotated directly (1):
- RFX1 (Rfx1p): acts upstream of or within, IMP PMID:38183361

Further genes annotated to more specific terms (8):
CHK1, CHS7, CRK1, GAL10, PGA13, SFL2, TPK1, TPS2
